TRPV5 (Homo sapiens): relations recorded in MSigDB transcription factor motif sets

TRPV5 has its expression controlled by KLF12; MAZ.